Set: regulation of gastrulation (GO:0010470)
Species: Drosophila melanogaster
Database: FlyEnrichr library GO Biological Process GeneRIF Predicted zscore
Set type: genes predicted for the term from their co-expression with genes already linked to it

Genes (45):
pzg, Hmr, da, CtBP, Dref, borr, Set8, Apc2, nkd, l(2)gl, pbl, kuk, N, lolal, Kdm5, mbt, dome, smo, Cdc6, dan, CycE, Ino80, ptc, Aps, pea,
Atg17, gro, Dcp-1, MED24, Su(H), Spt6, Cbp80, HDAC1, tgo, Utx, Mi-2, Su(var)3-9, Doc3, Nup153, mnb, Delta, neur, Cp190, FLASH, Cep135
